Organism: Homo sapiens
Source: Enrichr library BioPlex 2017
Set type: proteins that physically interact with the named protein or belong to its complex
Resource: http://bioplex.hms.harvard.edu/

Genes (18):
- BSG (basigin (Ok blood group))
- EPHA3 (EPH receptor A3)
- ICAM1 (intercellular adhesion molecule 1)
- VAPB (VAMP associated protein B and C)
- SCN2B (sodium voltage-gated channel beta subunit 2)
- CTDSP1 (CTD small phosphatase 1)
- MUC20 (mucin 20, cell surface associated)
- DECR1 (2,4-dienoyl-CoA reductase 1)
- FAS (Fas cell surface death receptor)
- IQCF1 (IQ motif containing F1)
- FKBP6 (FKBP prolyl isomerase family member 6 (inactive))
- KCNJ6 (potassium inwardly rectifying channel subfamily J member 6)
- GLMP (glycosylated lysosomal membrane protein)
- LAMP2 (lysosome associated membrane protein 2)
- FAM174A (family with sequence similarity 174 member A)
- CCL22 (C-C motif chemokine ligand 22)
- PTH1R (parathyroid hormone 1 receptor)
- EPHA4 (EPH receptor A4)

Set: FAM118B
